# adipose tissue

Organism: Homo sapiens
Source: TISSUES (Jensen lab), knowledge channel; confidence from 1 to 5
Aspect: BrendaTissueOBO

Connective tissue in which fat is stored and which has the cells distended by droplets of fat.

Genes annotated directly: confidence 4, UniProtKB-RC (162):
ZZZ3, GNAI1, ACAA2, GNAS, ALDH2, DNAJB12, RRAGB, UBXN2A, ANP32E, PLTP, ASB14, RSAD1, PPARG, ARHGEF6, CMBL, ECHDC3, AQP7, LRPAP1, KCNT2, IL34, NEDD4, PID1, FSHR, TET2, CD68,
PGS1, KIF16B, TMEM41A, CAP1, RNPC3, ADIRF, DGLUCY, AAAS, RNF25, MRPL24, TMEM204, ATP5F1B, YIPF1, PARVA, UCP1, MCUR1, ENO1, TPRA1, TIMM22, CD36, UCP2, TSC22D3, THAP1, ADIPOR1, SDF4,
EIF3L, PDE3B, PRIMPOL, XPNPEP1, CIDEC, ANXA6, ZNF414, PGR, PSMC3, G3BP1, SETD2, MTERF2, MOV10L1, NSMCE4A, SNAPIN, CREBRF, METTL17, SNX17, ACAT1, ADIPOQ, CNNM3, MRPL45, GPT2, RUVBL1, MECOM,
DARS1, MRAP, AOC3, ALKBH4, ACSF2, ANO6, EHBP1, LGALS12, TPP1, ITLN1, ELOVL1, ICE2, HEXA, EIF4B, RBM26, MGLL, ACACA, ERAP1, HSPD1, EHD2, TBC1D3F, SDHA, PAAF1, ROBO4, TMEM254,
OLFML3, CRCP, TBC1D3, ME1, GALNT15, LOXL2, CS, HADHB, ID4, ACACB, MRPL17, VIPR2, UQCRC1, C6orf89, SLC37A2, SH3GLB2, DERA, ALDH4A1, YIPF5, COQ5, SMUG1, CNEP1R1, ANGPTL4, SCARA5, AADACL2,
PLIN1, APMAP, ACP1, DGAT2, PHC3, TCAIM, PPP1R1B, CAV1, ARID4B, GRN, SH2D4A, TMEM185B, RACK1, AVPI1, PLEKHH2, RHOA, PELI3, VIM, ITGB2, PNPLA8, ERLIN1, ARMCX6, BHMT2, SMARCD3, RSU1,
ANXA5, MRPL58, SLC66A1, ZNF449, SMG8, CALB2, HYCC2, RRAS, SCD, RNASEH2C, DEPP1, ADI1

Identifier: BTO:0001487
Parent terms: is a connective tissue
Child terms with annotated genes: brown adipose tissue (32); fat pad (31); white adipose tissue (33); abdominal adipose tissue (1)
